# Esophageal Mucosal cell:Esophagus

Organism: Homo sapiens
Source: Enrichr library CellMarker Augmented 2021
Set type: marker genes of a cell type
Resource: http://biocc.hrbmu.edu.cn/CellMarker/

Genes (100):
ASTN1, BRINP1, ENAH, ADGRL3, ITSN1, PDZRN3, ID4, DPYSL3, CHN1, ADGRL2, PCDHB10, PTPRG, GFRA1, IL17RD, LRFN5, MAP1B, PRICKLE2, NPAS3, GPRC5B, ADCYAP1R1, MEGF10, PTN, TCEAL7, NMNAT2, CHRDL1,
BOC, SHC3, PBX1, PCDHB15, NTM, MMP16, KIF1B, CSRNP3, PTPRZ1, PCDH19, TMEM47, CDH11, FBXL7, ADGRB3, NUAK1, ARNT2, GUCY1A2, CADM3, RUNX1T1, NLGN1, DZIP1, LSAMP, MAPK10, GAP43, WASF3,
ATP1A2, PCDHB12, TMEM132B, NDRG4, ATRNL1, MPDZ, TMEM35A, OPCML, MAP6, CACNA2D1, MAP2, MARK1, LRCH2, C14orf132, CPE, DCLK1, GPM6B, CDR1, ABI2, PPFIA2, LIFR, PCDHB4, CNTN2, ERC2, STMN2,
PTPRD, CRMP1, SEMA6D, NOVA1, FAM13C, ZDHHC22, FAT3, PLPPR4, EML1, GJA1, FAM171B, ZNF462, NOVA2, TRIL, SYNDIG1, TRIM2, PLP1, SLIT2, TENM3, CNTN1, NFASC, ZNF423, ANK2, STOX2, HSPA12A
